GO term: mitotic spindle orientation checkpoint signaling
Species: Saccharomyces cerevisiae S288C
Database: Gene Ontology annotations
Description: A signaling process that monitors and signals errors in the placement or orientation of the spindle in the cell. This delays the completion of anaphase until errors are corrected.
Identifier: GO:0031578
Synonyms: mitotic cell cycle spindle orientation checkpoint; mitotic spindle orientation checkpoint; signal transduction involved in mitotic cell cycle spindle orientation checkpoint; SOC; spindle position checkpoint; SPOC
Parent terms: is a negative regulation of exit from mitosis; is a mitotic spindle checkpoint signaling
Aspect: biological process
Evidence codes: IBA biological aspect of ancestor; IDA direct assay; IEA electronic annotation; IGI genetic interaction; IMP mutant phenotype; IPI physical interaction

Genes annotated directly (16):
- AMN1 (Amn1p): involved in, IMP PMID:12628189
- LTE1 (mitotic regulator LTE1): involved in, IMP PMID:19948498
- BUB2 (Bub2p): involved in, IMP PMID:16039591; IDA PMID:25658911; IMP PMID:25658911
- DMA2 (ubiquitin-conjugating protein DMA2): involved in, IGI with DMA1 PMID:15146058; IGI with BUB2 PMID:15146058; IGI with DMA1 PMID:22570619; IEA
- BUD2 (GTPase-activating protein BUD2): involved in, IMP PMID:22558355
- KAR9 (Kar9p): involved in, IGI with BMH1 PMID:24850890; IBA
- SPC72 (gamma-tubulin complex subunit SPC72): involved in, IGI with KIN4 PMID:17967947; IPI with KIN4 PMID:17967947
- BFA1 (Bfa1p): involved in, IMP PMID:16039591; IDA PMID:25658911; IBA
- KIN4 (putative serine/threonine protein kinase KIN4): involved in, IMP PMID:16039590; IMP PMID:16039591
- BIM1 (microtubule-binding protein BIM1): involved in, IGI with ARP1 PMID:11285282
- DMA1 (ubiquitin-conjugating protein DMA1): involved in, IGI with DMA2 PMID:15146058; IGI with DMA2 PMID:22570619; IEA
- RTS1 (protein phosphatase 2A regulatory subunit RTS1): involved in, IGI with DYN1 PMID:19605686
- TEM1 (Ras family GTPase TEM1): involved in, IMP PMID:25658911
- ARP1 (actin-related protein 1): involved in, IGI with BIM1 PMID:11285282
- BMH1 (14-3-3 family protein BMH1): involved in, IGI with KAR9 PMID:24850890
- MCK1 (serine/threonine/tyrosine protein kinase MCK1): acts upstream of or within, IGI with KIN4, KAR9 PMID:36321416

Complexes and other annotated entities (1):
- GTPase-activating BFA1-BUB2 complex: involved in, IDA PMID:25658911
